# OV7

Organism: Homo sapiens
Source: Harmonizome dataset CCLE Cell Line Gene Expression Profiles
Set type: cell line
Association: gene-cell line associations by differential expression of gene across cell lines
Measurement: gene expression by microarray

cell line derived from ovary (Cancer Cell Line Encyclopedia)

High expression (72):
- MRPL52 (mitochondrial ribosomal protein L52)
- SH3RF3 (SH3 domain containing ring finger 3)
- BEST2 (bestrophin 2)
- ANGPTL4 (angiopoietin like 4)
- FBLN1 (fibulin 1)
- TMEM255B (transmembrane protein 255B)
- SEC14L2 (SEC14 like lipid binding 2)
- NSAP11
- GKN2 (gastrokine 2)
- PTGER2 (prostaglandin E receptor 2)
- DUSP23 (dual specificity phosphatase 23)
- MC3R (melanocortin 3 receptor)
- SERP2 (stress associated endoplasmic reticulum protein family member 2)
- ATG7 (autophagy related 7)
- MRTO4 (MRT4 homolog, ribosome maturation factor)
- IRS1 (insulin receptor substrate 1)
- MT1X (metallothionein 1X)
- PLSCR4 (phospholipid scramblase 4)
- SLC45A1 (solute carrier family 45 member 1)
- CARS2 (cysteinyl-tRNA synthetase 2, mitochondrial)
- TAMM41 (TAM41 mitochondrial translocator assembly and maintenance homolog)
- ABLIM3 (actin binding LIM protein family member 3)
- NPC2 (NPC intracellular cholesterol transporter 2)
- MT1M (metallothionein 1M)
- TIMP1 (TIMP metallopeptidase inhibitor 1)
- GHRHR (growth hormone releasing hormone receptor)
- ATP2B1 (ATPase plasma membrane Ca2+ transporting 1)
- FKBP5 (FKBP prolyl isomerase 5)
- DNAJC17 (DnaJ heat shock protein family (Hsp40) member C17)
- PRPH2 (peripherin 2)
- LOC729506
- FLYWCH2 (FLYWCH family member 2)
- TBC1D5 (TBC1 domain family member 5)
- PPFIBP1 (PPFIB scaffold protein 1)
- FPR1 (formyl peptide receptor 1)
- OSR1 (odd-skipped related transcription factor 1)
- RER1 (retention in endoplasmic reticulum sorting receptor 1)
- PPBP (pro-platelet basic protein)
- STUB1 (STIP1 homology and U-box containing protein 1)
- ELOB (elongin B)
- ISCA2 (iron-sulfur cluster assembly 2)
- PORCN (porcupine O-acyltransferase)
- DAPK2 (death associated protein kinase 2)
- YWHAH (tyrosine 3-monooxygenase/tryptophan 5-monooxygenase activation protein eta)
- GALNT15 (polypeptide N-acetylgalactosaminyltransferase 15)
- PCDH11Y (protocadherin 11 Y-linked)
- NHERF2 (NHERF family PDZ scaffold protein 2)
- ADAM30 (ADAM metallopeptidase domain 30)
- HSF2BP (heat shock transcription factor 2 binding protein)
- TMSB10 (thymosin beta 10)
- JAGN1 (jagunal vesicle mediated transporter 1)
- PGBD3 (piggyBac transposable element derived 3)
- OXSR1 (oxidative stress responsive kinase 1)
- RAPH1 (Ras association (RalGDS/AF-6) and pleckstrin homology domains 1)
- RAET1E (retinoic acid early transcript 1E)
- NFIC (nuclear factor I C)
- LYPD6 (LY6/PLAUR domain containing 6)
- HOXB7 (homeobox B7)
- AOX1 (aldehyde oxidase 1)
- ITGA5 (integrin subunit alpha 5)
- GOLT1B (golgi transport 1B)
- ERCC6 (ERCC excision repair 6, chromatin remodeling factor)
- ZHX3 (zinc fingers and homeoboxes 3)
- TNS2 (tensin 2)
- PITPNC1 (phosphatidylinositol transfer protein cytoplasmic 1)
- KRT19P2 (keratin 19 pseudogene 2)
- PPEF2 (protein phosphatase with EF-hand domain 2)
- MT4 (metallothionein 4)
- RECQL (RecQ like helicase)
- IGFBP4 (insulin like growth factor binding protein 4)
- ITGB5 (integrin subunit beta 5)
- RSU1 (Ras suppressor protein 1)

Low expression (172):
LINC00421, KLHDC4, ZBTB49, TBL1XR1, RNASE6, FLJ21369, SERGEF, FGF19, CCR3, ARLN, SMYD4, EZHIP, GREP1, HSPA6, CLSTN3, SAMD4B, ANGPTL7, SPATA42, LOC283335, ETV7, KRT35, LILRB1, ANKRD23, ZFYVE27, ZNF384,
KLKB1, CDRT15L2, OXR1, SLC23A1, ZNF837, FOLH1, LIN28A, CD40LG, LOC100270804, CNMD, ADAM11, TEDDM1, ADHFE1, ACSL6, APOC1P1, PHGR1, PSD2, SND1-IT1, LMX1A, A2M, TLX1, LGALS12, PLA2G12A, TAF1C, BTN1A1,
LINC02860, CATSPERB, ADARB1, IL23A, FLJ13224, GALP, DPYS, RPAIN, DRC4, DAGLA, SLC29A3, KLHL10, CHRNB1, SLC25A42, DOK4, MALAT1, RB1, IST1, PLXNC1, PKHD1L1, FLJ38717, GUCA2A, HCG9, GSDMB, SLC22A31,
DLL3, CD207, CACNA1I, MRGPRX2, CCNL1, NPPA, MGAT3, ZFPM1, MROH6, SNORA25, SHH, LOC100507520, GGA2, FAM131B, TMIE, KCNAB3, LINC00862, GAL3ST3, ENGASE, SLC25A11, OR51I2, LOC100130950, FBXL9P, ERVK13-1, MARCHF9,
PCAT4, LCK, COL20A1, BLTP1, AFG3L1P, ZGRF1, COX4I1, CCDC148, CLCN1, LY6G5B, ERCC6L2, LHFPL1, NEU3, CDK18, GNRH1, LENEP, WWP2, OMG, EBF2, PCDHGC3, MAPK8IP3, ZZEF1, VPS35, SLC4A9, GDF9,
LOC100505727, C1RL-AS1, SLC38A7, N4BP3, CHCT1, GNB3, CCNL2, CCDC178, SLC16A4, PAPPA2, CYLC1, MARCHF1, CRYBA4, ABHD18, KLHL32, SIGLEC10, CLIP3, LOC441204, GPR153, SERPINA5, BLOC1S2, EMILIN1, RENBP, PON1, RAVER2,
LCOR, MDM4, C1QTNF2, PPIP5K1, GJB5, CLTC-IT1, PPP1R14D, PEX5, SBK1, NECAP1, LOC100506331, SLC34A1, CMTM2, ATAD1, ATP6V1C2, PPP4R1L, SLC17A1, KCNT1, SLC25A41, MROH2A, NAT16, CACFD1
